SERPINE2
Homo sapiens, miEAA, miRTarBase mature

microRNAs (3):
hsa-miR-16-5p, hsa-miR-30a-5p, hsa-miR-30e-3p
